Gene list: e4f1
Species: Homo sapiens
Database: Harmonizome dataset GeneRIF Biological Term Annotations
Description: E4F transcription factor 1. The zinc finger protein encoded by this gene is one of several cellular transcription factors whose DNA-binding activities are regulated through the action of adenovirus E1A. A 50-kDa amino-terminal product is generated from the full-length protein through proteolytic cleavage. The protein is differentially regulated by E1A-induced phosphorylation. The full-length gene product represses transcription from the E4 promoter in the absence of E1A, while the 50-kDa form acts as a transcriptional activator in its presence. Alternative splicing results in multiple transcripts encoding different proteins. [provided by RefSeq, Jan 2014] (NCBI Entrez Gene Database, 1877)
Set type: biological term
Association: gene-biological term associations from literature-supported statements describing functions of genes
Measurement: association by literature curation

Genes (4):
- HNF1B (HNF1 homeobox B)
- FHL2 (four and a half LIM domains 2)
- E4F1 (E4F transcription factor 1)
- TP53 (tumor protein p53)
